# neuron projection membrane

Organism: Sus scrofa
Source: Gene Ontology annotations
Aspect: cellular component
Evidence codes: IBA biological aspect of ancestor

The portion of the plasma membrane surrounding a neuron projection.

Genes annotated directly (1):
- OBSCN (obscurin, cytoskeletal calmodulin and titin-interacting RhoGEF): is active in, IBA

Further genes annotated to more specific terms (33):
GABRG1, USH2A, SHISA7, KCNC1, GABRG3, GABRE, ICAM5, SPTBN1, ADGRV1, MYO1C, SHISA9, LAMP5, RIPOR2, ROBO2, GPER1, AKAP5, GABRA5, GABRA1, SHISA8, CHRNA7, CLCN2, GABRA3, KCNC3, KCNB1, ATP6AP2,
GABRA6, MPP2, GABRA4, KCNC2, DAGLA, TRPV1, SGCE, KCNC4

Identifier: GO:0032589
Parent terms: is a cell projection membrane; is a leading edge membrane; part of neuron projection
Child terms with annotated genes: axolemma (4); dendrite membrane (26); dendritic spine membrane (9); stereocilium membrane (4)
